Organism: Homo sapiens
Source: Probes & Drugs

Targets (9):
- ADORA1 (adenosine A1 receptor): agonist; biochemical pActivity 7.2
- ADORA2A (adenosine A2a receptor): agonist; biochemical pActivity 8.25
- ADORA2B (adenosine A2b receptor): biochemical pActivity 7.61
- ADORA3 (adenosine A3 receptor): agonist; biochemical pActivity 8.6; cellular pActivity 7.59
- ALDH1A1 (aldehyde dehydrogenase 1 family member A1): biochemical pActivity 5.1
- GLA (galactosidase alpha): biochemical pActivity 4.9
- NFO: biochemical pActivity 5.4
- PMP22 (peripheral myelin protein 22): biochemical pActivity 4.07
- SMN1 (survival of motor neuron 1, telomeric): biochemical pActivity 5.95

Compound: HENECA
